spondylolysis
Mus musculus, Mouse Genome Informatics, Mammalian Phenotype annotations of single-gene genotypes

a bony defect or stress fracture within the pars interarticularis of the vertebral arch in the spinal column; pars interarticularis is the part of a vertebra located between the inferior and superior articular processes of the facet joint

Identifier: MP:0031312
Parent terms: is a abnormal vertebral column morphology

Genes whose perturbation gives this phenotype (1):
- Ctsk (cathepsin K): Ctsk<tm1Ypl>/Ctsk<tm1Ypl> PMID:17210673
